Organism: Mus musculus
Source: miEAA, miRWalk GO mature

microRNAs (6):
mmu-miR-149-5p, mmu-miR-15a-5p, mmu-miR-340-5p, mmu-miR-34b-5p, mmu-miR-541-5p, mmu-miR-7b-5p

microRNA set: GO0006895 golgi to endosome transport
